VPS26B (Homo sapiens): relations recorded in curated interaction databases

VPS26B interacts with ABCD1 (IntAct/BioGRID) [PMID 26496610]; ACTL8 (IntAct/BioGRID) [PMID 26496610]; ANKRD27 (IntAct/BioGRID) [PMID 20923837, 26496610]; ATE1 (IntAct/BioGRID) [PMID 26186194, 28514442, 33961781]; BTBD9 (BioGRID) [PMID 26186194, 33961781]; CAB39 (BioGRID) [PMID 22939629]; CCDC102A (IntAct/BioGRID) [PMID 26496610]; CCDC102B (IntAct/BioGRID) [PMID 26496610]; CFAP410 (IntAct/BioGRID) [PMID 26186194, 28514442, 33961781]; CHD9 (IntAct/BioGRID) [PMID 26496610]; CHMP4B (BioGRID) [PMID 35831314]; CLEC16A (BioGRID) [PMID 36538041]; COL4A5 (IntAct/BioGRID) [PMID 26496610]; DNAJB3 (BioGRID) [PMID 33961781]; ENG (IntAct/BioGRID) [PMID 31540324]; ENO1 (BioGRID) [PMID 22658674]; ENTR1 (IntAct/BioGRID) [PMID 26496610]; ERP44 (BioGRID) [PMID 35831314]; ETV6 (IntAct/BioGRID) [PMID 26496610]; EYA4 (BioGRID) [PMID 28675297]; FAXC (BioGRID) [PMID 33961781]; FBXO32 (BioGRID) [PMID 33462405]; FEM1A (BioGRID) [PMID 33961781]; FKBP15 (IntAct/BioGRID) [PMID 26496610]; GPM6A (BioGRID) [PMID 33961781].
VPS26B interacts with GTSF1L (BioGRID) [PMID 33961781]; IMMP2L (IntAct/BioGRID) [PMID 31617661]; KIF1B (IntAct/BioGRID) [PMID 26496610]; KIF5A (IntAct/BioGRID) [PMID 26496610]; KLC1 (BioGRID) [PMID 35831314]; KXD1 (BioGRID) [PMID 33961781]; LOXL3 (IntAct/BioGRID) [PMID 28514442, 33961781]; LRRC73 (BioGRID) [PMID 33961781]; MAPT (IntAct) [PMID 35063084]; MOV10 (BioGRID) [PMID 22658674]; MRM1 (IntAct/BioGRID) [PMID 26186194, 28514442, 33961781]; MRPS30 (IntAct/BioGRID) [PMID 26496610]; MTO1 (IntAct/BioGRID) [PMID 26496610]; MYCBP2 (IntAct/BioGRID) [PMID 26496610]; MYH1 (IntAct/BioGRID) [PMID 26496610]; NEK1 (IntAct/BioGRID) [PMID 26186194, 28514442, 33961781]; NPLOC4 (IntAct/BioGRID) [PMID 32296183]; NTRK1 (BioGRID) [PMID 25921289]; NXF1 (BioGRID) [PMID 22658674]; OSGEP (BioGRID) [PMID 35831314]; PDXDC1 (BioGRID) [PMID 35831314]; PNMA2 (BioGRID) [PMID 33961781]; PPIL2 (IntAct/BioGRID) [PMID 26496610]; PRKN (BioGRID) [PMID 35256949]; RAB7A (BioGRID) [PMID 34432599].
VPS26B interacts with RABGGTA (BioGRID) [PMID 35831314]; RAD51AP1 (BioGRID) [PMID 33961781]; RIN3 (BioGRID) [PMID 32552912]; S100A6 (BioGRID) [PMID 33961781]; SEC23IP (BioGRID) [PMID 35831314]; SNX1 (BioGRID) [PMID 26344197, 35831314]; SNX16 (IntAct/BioGRID) [PMID 26496610]; SNX2 (BioGRID) [PMID 26344197, 35831314]; SNX27 (IntAct/BioGRID) [PMID 26186194, 28514442, 33961781, 34315543]; SNX3 (BioGRID) [PMID 33961781]; SUPT5H (BioGRID) [PMID 26186194]; TBC1D5 (IntAct/BioGRID) [PMID 20923837, 22354992, 26186194, 26496610, 28514442, 33961781]; THNSL1 (BioGRID) [PMID 35831314]; TRIM28 (BioGRID) [PMID 29955894]; TRIM67 (BioGRID) [PMID 36215168]; TRIM7 (IntAct/BioGRID) [PMID 26496610]; TRMO (IntAct/BioGRID) [PMID 28514442, 33961781]; TTF1 (IntAct/BioGRID) [PMID 26496610]; TXNDC11 (IntAct/BioGRID) [PMID 26496610]; UBA6 (BioGRID) [PMID 22939629]; VPS26A (IntAct/BioGRID) [PMID 26186194, 28514442, 33961781, 35831314]; VPS29 (IntAct/BioGRID) [PMID 22939629, 26186194, 26344197, 26496610, 28514442, 33961781 and 2 more]; VPS35 (IntAct/BioGRID/HPRD) [PMID 16190980, 22939629, 24980502, 26186194, 26344197, 26496610 and 5 more]; WASHC2A (IntAct/BioGRID) [PMID 26496610]; WASHC4 (IntAct/BioGRID) [PMID 26496610].
VPS26B interacts with WASHC5 (IntAct/BioGRID) [PMID 26496610]; ZFC3H1 (IntAct/BioGRID) [PMID 28514442, 33961781].
VPS26B is in a complex with SNX1 (CORUM) [PMID 11102511]; SNX2 (CORUM) [PMID 11102511]; VPS29 (IntAct/CORUM) [PMID 11102511, 14681455, 17891154, 30072228]; VPS35 (IntAct/CORUM) [PMID 11102511, 14681455, 17891154, 30072228].